Organism: Homo sapiens
Source: Enrichr library Rummagene signatures
Set type: gene sets mined from supplementary tables of open-access papers
Resource: https://rummagene.com/

Labelled up (636):
SERPINI1 CYFIP1 WARS1 TMEM198 AIMP2 POLR3K IL4I1 NRSN2 PSG7 KIF5A MZB1 COA7 KNTC1 STRIP2 OTOF ANKRD13B DNAJC6 ELOVL6 HPDL MTHFD1 NETO2 UBD EMP1 IL18RAP CCL18
WDR62 DLK2 CCL3L3 SLC27A2 GALNT18 SLC43A3 SIPA1L2 TIPIN GNA15 SGO1 PLAT HSF5 PLAGL2 IL5 CCNE2 SHMT1 IRF5 COL9A2 TNFRSF18 PRDX3 PTMS KIF23 POLN CCR1 RHPN2
TNF TNFSF9 AFMID FEN1 PSME2 ART3 TUBA1C CHRNA5 CTLA4 CEACAM7 TOR4A RAC3 FANCB EVI5 ZPBP2 KIF2C ILDR2 CD38 MEX3A PSG9 B3GALNT1 STIP1 PCDH18 DPP3 IL1R2
NCAPH SPINT2 ARHGAP23 GALR2 CDCA8 MCOLN2 SLAMF7 SEPTIN8 FAH SYTL3 NUF2 SLC47A2 GSTCD SLC4A10 RTN4RL1 MPDU1 CCND2 DACT1 PDSS1 SRD5A3 MYOF SOCS3 UNG NAMPT CKS1B
GCNT1 WDHD1 TOP2A VSIG10 SLC2A1 VSIG10L GMNN POLE2 ACOT9 EGFL6 DPCD LRG1 FZD5 LAP3 ASCL2 BATF3 EED SERPINB6 GINS3 RBKS SLC35G2 ITPRIPL1 RFC3 SSTR2 NME1
KIF18A TCF19 ANTKMT NT5DC2 SCFD2 PARPBP GALM MTHFD2 POGLUT3 SGO2 HYAL2 LHFPL6 CCDC51 TFDP1 RUMY4 CENPE PSG1 PC CTH CHMP5 XIRP1 KCNK5 IL33R TNFRSF8 LRRC3
CEACAM6 BCL2L1 NUSAP1 APOL2 POLA1 POP7 ANKLE1 OAS3 IQCK ASPHD2 CCNE1 LMNB1 NCALD NIPAL4 RUMY1 OAS2 LDHA MERTK TIMELESS LY6E OTUB2 ABHD5 ZGRF1 CENPI JAKMIP1
BAK1 WDR76 CABLES1 ATP8B4 JPT1 PSG4 CLIP1 NEURL3 SAPCD2 AHCY PRDM1 SORD DNAJC12 HROB AK4P3 GBGT1 DYNC2I2 CYP1A1 SLCO4A1 ERI2 CSF2 IL1RN SMCO4 ZNRF1 HPSE
MAP3K20 EOMES GALE CCL20 FANCI CCL4 ID2 ARHGAP11A CEACAM5 INPP1 FBXO6 ASRGL1 CALD1 TRIP10 LIMA1 PRRG4 B4GALT2 CD226 ANKRD22 DDIAS DPP4 TSPAN4 STIL MPST PTRH1
SCARB1 TUBB SYP ELOVL4 TUBG1 COQ3 CCL3L1 IL7 EFCAB11 HES6 CDCA7 CCL4L1 CEP55 GINS4 RASGRP3 PSMG1 HSPE1 MT1X TESC OSBPL1A AP1S3 YWHAE EML2 HELLS PPP1R26
TRIP13 MAOA POLR3G SPATA33 ENPP2 RNF207 COMTD1 TUBB4B APOL1 HSPD1 OSM DTYMK EBI3 OGG1 CASR CIT PKD2 TNIP3 BRIP1 FSIP1 FANCG LMO7 E2F1 LRP11 GLRX2
GLDC KCNH4 PARVB CASKIN2 SEMA4A PRSS23 DTD1 FRMD4B IL12RB2 VLDLR RASGRP4 HMGB3 SLC38A5 LRRC20 LTA4H ASB2 TXNDC5 PXDC1 DUSP6 RFC5 CIP2A RAB19 ITGAM TBX21 NUDT6
CD33 IFT57 GPR171 HBEGF SLC46A1 FUT7 BCL2L14 SEPTIN3 FES G0S2 RALB HSD11B2 AK4 SLC2A8 ST3GAL4 CORO1B GJB6 TYMP HDX WEE1 FBXW10B NUDT11 ZWILCH TMEM273 ITPRIPL2
NANP UBE2T FANCL FABP5P3 BHLHE40 CPPED1 PCBD1 PGAM4 TUBA1B GJB2 YRDC GNGT2 CBS TLCD1 TNFRSF4 PHLDA2 EME1 PRKAR2B CCL4L2 DMD ACOT7 ERCC6L BUB1B DNA2 HSD11B1
TST ACTRT3 MAPK11 CHAF1A EPOP TIAM2 TFRC TLCD3A UEVLD IFNG TTC38 ASL FANCA CSF1 GZMB MCTP2 BMAL2 ABI3 ATAD5 IL23R SLC25A43 RIDA DRC9 IL6 TONSL
CD70 E2F7 CXCL9 POLD1 NFIL3 HRH1 FBXW10 IMPDH1 ENDOD1 B4GALT6 TMPRSS3 FAR2 PLK4 RRM1 QPRT CENPP ELFN2 EXOSC4 ARHGEF25 TMEM97 PDCD1LG2 SAP30 IL4 XYLB LAG3
SLC17A9 FBXO2 LEPR CCL1 DCLRE1B GPR161 BATF OIP5 TPX2 MAF CENPO SECTM1 RBM44 MTBP DEPDC1B GDAP1 PTS DDIT4 ASIC1 P2RX5 NABP2 ADAM8 DYNLT1 INTS7 PLOD1
DCBLD1 SETBP1 DIXDC1 IL2RA SNRNP25 JAK2 IZUMO4 MAD2L1 HDGFL3 IL1R1 ESPL1 SLC29A1 CDKN2A PSG3 NUDT10 CARMIL3 NALF2 SPATS2L DSN1 FOXM1 FABP5 CCNB1 IL3 IRF7 NAPSA
SLC26A4 LTA SPECC1 CTTN LRRC32 AUH MAD2L2 PSEN2 RAB11FIP1 PCCA CDK1 MYL6B NUDT8 KIF20A CCL3 BRCA2 PACSIN3 HASPIN GZMA CISH IL12B COPZ2 RBBP8 CBX2 IL13
ALDH1B1 CCNB2 CD274 KCNK15 ADAP1 TFDP3 CD63 CDK2 CPNE8 MTCL3 STK3 IL15RA SPP1 CDKN3 GALK1 MT2A CFB SOCS1 RASL11A CHAC2 AASS METRNL BUB1 FSD1 TTC7B
LGMN CHPF BLM MUC1 IL21 NCEH1 SLC37A3 PRSS21 CD320 NAT14 RIMKLA TRAIP NEFH NTPCR MAP3K8 CD72 SACK1D AURKA PSG6 PRC1 PGAM1 KIF11 CES4A LAMP3 SUV39H2
GPR34 CMC1 SPAG1 CYP27B1 AOAH SPR FKBP7 GZMH RAD54B TRAF4 KIF24 SOCS2 IFI35 CDCA2 MACROD1 CTSH PFKM LGALS3 AUNIP HMMR SLC25A10 ZNF367 RNASEH2A PIK3R3 MMS22L
PHKA1 STAP2 CAMK2D IGSF3 MYO1G PRR11 TERT RHPN2P1 HK2 IL17A DYNLT2B TNS1 ATAD2 AMDHD1 GMDS NTHL1 GLA FGF2 SKA1 SLC47A1 NCR3 POC1A PAQR4 NIPAL1 BRME1
TPRG1 TRIM69 LSM2 POGLUT2 PSMC3IP CTDSPL MARVELD1 UCK2 GOLIM4 ASPM MFSD2A LIF ZEB2 HIBCH CHAF1B ANXA4 RUMY3 KNL1 EIF2AK2 RHEBL1 ECT2 CD80 BDH1 SIGLEC6 ATP1B3
HYCC1 AIFM2 FADS3 ZBTB32 UNC13B CHN1 PCTP DLGAP1 RUMY2 TOGARAM2 CEACAM1 RDX CENPW PRMT1 PSG8 BRI3BP CGREF1 VANGL1 CKS2 FIGNL1 SPINK1 PECR NIBAN2 RGS1 BOLA3
P4HA2 GGH RFC4 SAMD9L GPR19 IL1A TRIM25 ARSB MTFR2 TMEM106C RAD51AP1

Set: PMC4596691-pone.0140049.s005.xlsx-anti CD3 CD28 DE genes-Up-regulated
Study: PMC4596691
